Organism: Danio rerio
Source: Gene Ontology annotations
Aspect: biological process
Evidence codes: IEA electronic annotation

Genes annotated directly (1):
- rpe65a (retinoid isomerohydrolase RPE65 a): involved in, IEA

Further genes annotated to more specific terms (31):
accs, alox5a, bco2a, cyp11a1.2, cyp11c1, cyp17a1, cyp26a1, daglb, dgat2, ephx5, fdx1b, hsd11b2, hsd17b3, lrata, lratb.1, pnpla8, rdh10b, rdh12, rdh12l, rdh14b, rdh20, rdh8b, retsat.2, rpe65b, rpe65c,
si:dkey-177p2.18, si:dkey-17e16.9, si:dkey-30k22.5, si:dkey-73n8.3, si:dkey-94e7.2, zgc:152891

GO term: olefinic compound metabolic process
The chemical reactions and pathways involving an olefinic compound, any compound which contains a carbon-carbon double bond (aka C=C).
Identifier: GO:0120254
Synonyms: alkene substituted compound metabolic process; alkene substituted compound metabolism
Parent terms: is a metabolic process
Child terms with annotated genes: arachidonate metabolic process (6); cortisol metabolic process (4); progesterone metabolic process (1); retinol metabolic process (17); retinal metabolic process (5); olefinic compound biosynthetic process (5); olefin metabolic process (1)
